Glypican 3 network
Rattus norvegicus, NCI-Nature Pathway Interaction Database, Enrichment Map gene sets

Note: members projected from human orthologs

Genes (8):
- Bmp4 (bone morphogenetic protein 4)
- Shh (sonic hedgehog signaling molecule)
- Mapk9 (mitogen-activated protein kinase 9)
- Fgf7 (fibroblast growth factor 7)
- Furin (furin (paired basic amino acid cleaving enzyme))
- Ptch1 (patched 1)
- Gpc3 (glypican 3)
- Mapk8 (mitogen-activated protein kinase 8)
